Organism: Rattus norvegicus
Source: Gene Ontology annotations
Aspect: molecular function
Evidence codes: IBA biological aspect of ancestor; IEA electronic annotation; ISO sequence orthology; ISS sequence or structural similarity

Genes annotated directly (2):
- Sirt5 (sirtuin 5): enables, IBA; IEA; ISO
- Sirt7 (sirtuin 7): enables, ISS; IBA; IEA; ISO

GO term: protein-glutaryllysine deglutarylase activity
Catalysis of the reaction: N(6)-glutaryl-L-lysyl-[protein] + NAD+ + H2O = 2''-O-glutaryl-ADP-D-ribose + nicotinamide + L-lysyl-[protein].
Identifier: GO:0061697
Parent terms: is a NAD-dependent protein lysine deacylase activity
